Organism: Drosophila melanogaster
Source: Gene Ontology annotations
Aspect: molecular function
Evidence codes: IBA biological aspect of ancestor; IEA electronic annotation; ISS sequence or structural similarity

Genes annotated directly (2):
- Fpgs1: enables, IEA; ISS; IBA
- Fpgs2: enables, IEA; ISS; IBA

GO term: tetrahydrofolylpolyglutamate synthase activity
Catalysis of the reaction: ATP + tetrahydrofolyl-(Glu)(n) + L-glutamate = ADP + phosphate + tetrahydrofolyl-(Glu)(n+1).
Identifier: GO:0004326
Synonyms: folylpolyglutamate synthase activity
Parent terms: is a acid-amino acid ligase activity
